Organism: Homo sapiens
Source: GenCC gene-disease validity submissions

Genes (1):
- WDR72 (WD repeat domain 72): limited (autosomal recessive, Ambry Genetics)

Disease: renal tubular acidosis
Identifier: MONDO:0001909
